Life stage: L4.4 larva Ce
Species: Caenorhabditis elegans
Database: WormBase development annotations
Description: The fifth sub-stage of the L4 larva. utse is visible as a thin layer separating the vulval and uterine lumens. 'Fingers' are formed at the sides of the vulva next to vulB1 and vulB2. The uterine lumen is fully distended. At 20 Centigrade: 39.0 hours after hatching, 5.0 hours from the L3-to-L4 molt.
Identifier: WBls:0000687
Parent terms: is a occurrent; is a C. elegans life stage occurring during L4 larval stage; part of L4 larva Ce

Genes expressed at this stage (8):
- dmd-9 (DM domain-containing protein): WBPaper00064718
- ina-1 (Integrin alpha ina-1): WBPaper00050256
- let-4 (Leucine-rich repeat-containing protein let-4): WBPaper00060366
- lpr-3 (Lipocalin domain-containing protein): WBPaper00060377
- nhr-23 (Nuclear hormone receptor family member nhr-23): WBPaper00065319
- nhr-85 (Nuclear hormone receptor family member nhr-85): WBPaper00066094
- noah-1 (uncharacterized protein): WBPaper00060377
- sym-1 (Leucine-rich repeat-containing protein let-4): WBPaper00060366

Genes expressed at this stage: WBPaper00046933 (7):
- best-13 (Bestrophin homolog 13)
- cdh-3 (Cadherin-3)
- ceh-2 (Homeobox protein ceh-2)
- daf-6 (SSD domain-containing protein)
- egl-17 (uncharacterized protein)
- egl-26 (Egg-laying defective protein 26)
- egl-38 (Paired box protein 5 homolog)
